microRNA family: miR-307a-3p
Species: Drosophila melanogaster
Database: TargetScan Fly 7.2
Method: predicted from conserved seed matches in 3' UTRs; 8mer sites are usually the strongest, then 7mer-m8 and 7mer-A1

Predicted targets whose best site is 7mer-a1 (91):
- abd-A (abdominal A)
- AcCoAS (Acetyl Coenzyme A synthase)
- Alg9 (ALG9, alpha-1,2-mannosyltransferase)
- ari-2 (ariadne 2)
- beat-Ic (beaten path Ic)
- CanA-14F (Calcineurin A at 14F)
- CG10803 (uncharacterized protein)
- CG10804 (uncharacterized protein)
- CG11768 (uncharacterized protein)
- CG12206 (uncharacterized protein)
- CG14657 (uncharacterized protein)
- CG14669 (uncharacterized protein)
- CG14762 (uncharacterized protein)
- CG2104 (uncharacterized protein)
- CG30083 (uncharacterized protein)
- CG32170 (uncharacterized protein)
- CG32206 (uncharacterized protein)
- CG32264 (uncharacterized protein)
- CG32333 (uncharacterized protein)
- CG33947 (uncharacterized protein)
- CG34126 (uncharacterized protein)
- CG34354 (uncharacterized protein)
- CG34357 (uncharacterized protein)
- CG3638 (uncharacterized protein)
- CG42450 (uncharacterized protein)
- CG43795 (uncharacterized protein)
- CG4502 (uncharacterized protein)
- CG5674 (uncharacterized protein)
- CG7702 (uncharacterized protein)
- CG8389 (uncharacterized protein)
- CG8924 (uncharacterized protein)
- chn (charlatan)
- cic (capicua)
- Doc1 (Dorsocross1)
- dpr17 (defective proboscis extension response 17)
- dpy (dumpy)
- Drep2 (DNA fragmentation factor-related protein 2)
- Dscam1 (Down syndrome cell adhesion molecule 1)
- Dscam3 (Down syndrome cell adhesion molecule 3)
- EloA (Elongin A)
- ewg (erect wing)
- fz2 (frizzled 2)
- Ggamma30A (G protein gamma subunit 30A)
- Gnptab (N-acetylglucosamine-1-phosphate transferase subunits alpha and beta)
- gw (gawky)
- Hipk (Homeodomain interacting protein kinase)
- HisT (Histamine transporter)
- hth (homothorax)
- Inx2 (Innexin 2)
- kay (kayak)
- Kr (Kruppel)
- KrT95D (Krueppel target at 95D)
- lab (labial)
- Lgr1 (Leucine-rich repeat-containing G protein-coupled receptor 1)
- m-cup (mann-cup)
- mamo (maternal gene required for meiosis)
- Mau2 (Mau2 sister chromatid cohesion factor)
- MRP (Multidrug-Resistance like Protein 1)
- MSBP (membrane steroid binding protein)
- msi (musashi)
- Nek2 (Nek2)
- Nlg4 (Neuroligin 4)
- Oatp30B (Organic anion transporting polypeptide 30B)
- OSCP1 (Organic solute carrier partner 1)
- oxt (peptide O-xylosyltransferase)
- Phs (Phaser)
- Pka-C1 (Protein kinase, cAMP-dependent, catalytic subunit 1)
- ps (pasilla)
- pxb (pxb)
- pygo (pygopus)
- rho (rhomboid)
- rin (rasputin)
- roq (roquin)
- RunxB (Runt related B)
- S6kII (Ribosomal protein S6 kinase II)
- sced (scrambled)
- sens-2 (senseless-2)
- side (sidestep)
- slif (slimfast)
- Sln (Silnoon)
- slo (slowpoke)
- smog (smog)
- step (steppke)
- stnA (stoned A)
- stnB (stoned B)
- Syx7 (Syntaxin 7)
- Tnks (tankyrase)
- TTLL15 (Tubulin tyrosine ligase-like 15)
- ttv (tout-velu)
- Tusp (tusp)
- Usf (Usf)

Predicted targets whose best site is 7mer-m8 (40):
Alk, Asap, Atpalpha, Blimp-1, bol, CG11807, CG12768, CG15465, CG15743, CG16779, CG32808, CG3548, CG3868, CG42260, CG9395, cos, Dis3, GluClalpha, INPP5E, jeb, Khc-73, mAChR-A, MCU, mew, nAChRalpha1,
Nadsyn, Nak, nerfin-1, Nt5a, PDZ-GEF, Plc21C, Pvf1, Rbp9, sNPF-R, Spred, sr, Sxl, Usp2, Vav, wls

Predicted targets whose best site is 8mer (13):
- CrzR (Corazonin receptor)
- Ctl2 (Choline transporter-like 2)
- mei-P26 (meiotic P26)
- Rbfox1 (RNA-binding Fox protein 1)
- Dpp10 (Dipeptidyl peptidase 10)
- Gk2 (Glycerol kinase 2)
- RhoGAP92B (Rho GTPase activating protein at 92B)
- sol (small optic lobes)
- CG46320 (uncharacterized protein)
- tara (taranis)
- OtopLc (Otopetrin-like c)
- sif (still life)
- Hk (Hyperkinetic)
